Organism: Homo sapiens
Source: Harmonizome dataset GO Cellular Component Annotations 2023
Set type: cellular component
Association: gene-cellular component associations from curated gene annotations
Measurement: association by literature curation

Genes (16):
SYTL2, RAB10, SYTL4, SYT10, RAB27A, SYTL3, UNC13D, PICALM, SYTL1, SYTL5, DPYSL3, IGF1, RAB3IL1, RAB3IP, NKD2, RAB6A

Gene list: exocytic vesicle
A transport vesicle that mediates transport from an intracellular compartment to the plasma membrane, and fuses with the plasma membrane to release various cargo molecules, such as proteins or hormones, by exocytosis. (Gene Ontology, GO_0070382)
Link: http://amigo.geneontology.org/amigo/term/GO:0070382
